Positive Regulation of Cellular Component Biogenesis (GO:0044089)
Homo sapiens, Enrichr library GO Biological Process 2026

Set type: genes annotated to a Gene Ontology biological process
Resource: http://www.geneontology.org/

Genes (90):
RACK1, ATP13A2, SDC1, SPIDR, PFN2, SMAD4, GNL3L, BIK, HYAL1, PFN3, MTSS1, SYNPO2L, MMP1, FNIP1, CDK2, CRB3, RAB7A, TRABD2A, SH3GLB1, CLEC7A, CDH5, LIMK1, SMAD3, TGFB1, DAB2IP,
EMILIN1, AGT, MPP7, VCP, AJUBA, CHMP2A, BAX, VPS4B, IFNG, PRKCA, VEGFA, MMP3, BMP7, BRK1, LGALS3, NRG1, CHGA, PFN1, RGCC, SNF8, CX3CL1, BBC3, FNIP2, TPPP, VIL1,
TNF, BCL2L11, SLF2, SDCBP, SLX4, TIRAP, LIMA1, TPR, STAM, VPS4A, SLF1, ERCC1, HAS3, TGFBR1, TRABD2B, SYK, GSK3B, BMF, STX18, HRK, CDC42EP2, SYNPO, TFRC, SYNPO2, CLU,
SUMO1, ICE1, RHOC, PLEK, BID, SLX1A, SMPD3, SDC4, TAL1, PDCD6IP, TSG101, USP16, PARK7, BAK1, HGS
